# ABalappppa

Organism: Caenorhabditis elegans
Source: Alliance of Genome Resources curated wild-type expression

embryonic cell

Genes expressed here (2):
- egl-18 (Putative transcription factor egl-18): (Nematoda Life Stage, in situ reporter) PMID:11532911
- elt-6 (Transcription factor elt-6): (Nematoda Life Stage, in situ reporter) PMID:11532911

Identifier: WBbt:0006133
Parent terms: is a embryonic cell
